Transcription factor: Esrrb (estrogen related receptor, beta) (part 3 of 5)
Species: Mus musculus
Database: UniBind robust binding sites
Method: ChIP-seq peaks with a well-placed motif match, within 1000 bases of a transcription start site; from most of the collection's experiments

Genes with a site, most supported first, continued:
Ankfy1, Ncbp3, Abr, Git1, Rab34, Nos2, Tmem98, AA465934, Myo19, Pigw, Trim37, Gm11491, Septin4, Gm11508, Gm11496, Gm22534, Nxph3, Abi3, Gngt2, Psmb3, Cacnb1, Gm11629, Grb7, Krt12, ENSMUSG00000086688,
Hspb9, Ccr10, LOC666331, Itgb3, Cacng5, Mir7223, Prkar1a, Gm11683, Gm11734, Usp36, Fasn, Gm35208, ENSMUSG00000113570, Gm49929, Gm4425, ENSMUSG00000113669, ENSMUSG00000112795, Gm35135, Gm7745, Lrfn5, Gm47870, L2hgdh, Dmac2l, Pygl, F730035M05Rik,
Gm46355, ENSMUSG00000113707, Srsf5, ENSMUSG00000112880, S2bpcox16, Synj2bp, Gm17191, ENSMUSG00000091947, Acyp1, Zdhhc22, Tshr, Cep128, ENSMUSG00000093419, Cpsf2, Ndufb1, Hhipl1, Evl, Traf3, Tnfaip2, Tex22, Ighm, ENSMUSG00000103300, ENSMUSG00000096107, 1700016G22Rik, Pitrm1,
Chrm3, Mplkip, Sugct, Zfp184, Gm11280, H3c1, H2bc1, H2ac1, ENSMUSG00000105874, Gm11351, Gm47157, 4930529N20Rik, ENSMUSG00000114746, ENSMUSG00000114828, Gm47510, Mak, Gm20751, Gm5083, ENSMUSG00000089131, 4931429P17Rik, Hnrnpk, Rmi1, Gm47390, Habp4, ENSMUSG00000114327,
Ramacl, Tert, Pdcd6, Cast, Gm55122, Tbca, Gcnt4, Btf3, Gm9828, Gm47851, Itga1, Gm49395, Hcn1, Thoc7, Cfap70, Bap1, Phf7, Timm23, Parg, Mir346, Lgals3, Gm49120, Gm48948, Armh4, Gm37194,
Rnase9, Pabpn1, Nynrin, Sdr39u1, Gm16573, Ska3, Mrpl57, Trim35, 1700001G11Rik, Sorbs3, Gm49417, Lgi3, Gm49165, Gm49164, Serp2, Dgkh, Gm49220, ENSMUSG00000094275, ENSMUSG00000115835, Slc15a1, Golph3, Gm25976, ENSMUSG00000115070, Sybu, ENSMUSG00000057262,
Mtss1, Trib1, ENSMUSG00000093387, Sstr3, ENSMUSG00000097085, Pla2g6, Syngr1, Tab1, Ep300, ENSMUSG00000103520, Rangap1, Tef, Tob2, Gm49476, Smim45, Smdt1, Pheta2, Pacsin2, Pkdrej, Creld2, Alg12, Trabd, 1810021B22Rik, Lrrk2, Prkag1,
Cox14, Gm15835, Mettl22, Pmm2, Tmem186, Atf7ip2, Snn, Gm6332, Mrtfb, Mir6365, Ntan1, ENSMUSG00000099314, Marf1, Gm49517, Fgd4, Lztr1, Gm49684, Gm49582, Gm30505, Gm6630, Mb21d2, Cpn2, ENSMUSG00000094139, Cd96, Nxpe3,
Tbc1d23, Riox2, Gm30726, Gm49604, Gm2541, Krtap6-5, Gm49710, Kcne2, ENSMUSG00000051297, Gm49725, Dop1b, ENSMUSG00000101133, Rsph3b, Gm49719, 6530411M01Rik, Prkn, Afdn, Dact2, Gm34510, Gm7217, Zfp946, Snord60, Rab26os, Ergic1, ENSMUSG00000088022,
ENSMUSG00000117084, Gm23887, Trp53cor1, Gm36199, Btbd9, Gm50240, ENSMUSG00000092731, Tmprss3, Hsf2bp, Rrp1b, Pdxk-ps, Cyp4f16, Zfp101, H2-K1, BC051537, Nelfe, Skic2, Mir6972, Gm20481, Prrc2a, Gm17705, Vars2, Gtf2h4, Gm6034, Cenpq,
Mmut, 1700071M16Rik, Mrps18a, Mad2l1bp, Abcc10, Srf, Mrpl2, Klc4, Ppp2r5d, Prph2, Kat2b, Ubxn6, Hdgfl2, Fem1a, Clpp, Slc25a23, Gm31645, Gm18366, Zfp36l2, ENSMUSG00000099332, Gm28676, Ston1, ENSMUSG00000105064, Gata6os, Mir187,
Ammecr1l, Cystm1, Pcdh12, Gnpda1, Ticam2, 4933434P08Rik, Gm33732, Gm19519, Ndst1, ENSMUSG00000088689, Mrpl21, Ighmbp2, 1810055G02Rik, Gm36608, Aldh3b1, Gstp2, Ankrd13d, Rce1, Mir6986, LOC132660285, Pacs1, Gpha2, Gm14968, Prdx5, Gpr137,
Macrod1, Gm25855, Gm24453, Gm24452, Gm25894, ENSMUSG00000108414, Eef1g, Fen1, Tmem258, A430093F15Rik, Gm45119, ENSMUSG00000118047, Cemip2, Entrep1, Dmrt2, 2610016A17Rik, Asah2, A330032B11Rik, Gm46649, Cep55, ENSMUSG00000069554, Pik3ap1, Lcor, Dnmbp, Lzts2,
Tlx1os, Fbxw4, Taf5, Gm19557, Gsto1, Acsl5, Gm17150, Mir3086, Cacul1, ENSMUSG00000092655, Sfxn4, Mplkipl1, Csf2ra, Cdnf, Msantd7, Hspa14, Gm37866, Gata3, Il15ra, Gm37255, Commd3, Gm13380, Acbd5, Clic3, Ralgds,
Uck1, Gm13412, Pip5kl1, ENSMUSG00000075405, Ptrh1, Angptl2, Gm38389, ENSMUSG00000081421, Gm35202, ENSMUSG00000083745, Gm28639, Pex13-ps, Scrn3, Cirsr, Agps, Ptprj, ENSMUSG00000085471, Ambra1, Gm13905, Caprin1, Gm13878, ENSMUSG00000076233, ENSMUSG00000082845, Cd59b, ENSMUSG00000098946,
Dph6, Gm13972, Rasgrp1, Rpusd2, Ppp1r14d, Tyro3, Gm14978, Frmd5, Sord, Dut, ENSMUSG00000088200, Gm14006, Polr1b, Gm56350, Stk35, Ddrgk1, 5330413P13Rik, Pcsk2os1, Polr3f, Dzank1, Gm14158, Hck, Asxl1, ENSMUSG00000085483, Sack1c,
Ergic3, 6430550D23Rik, Spag4, Chd6, Gm45447, Gm11476, Ube2v1, Pard6b, ENSMUSG00000086348, ENSMUSG00000081344, Tfap2c, ENSMUSG00000093160, Zbp1, Mir6340, ENSMUSG00000081700, ENSMUSG00000082519, Gm14325, ENSMUSG00000061897, Mrgbp, Dido1, Zgpat, Arfrp1, Uckl1, ENSMUSG00000093499, ENSMUSG00000106096,
Gm11548, Ccna2, Hspa4l, D3Ertd751e, Sclt1, Mir6379, Rab33b, Gm38160, Gm37261, Wwtr1, Miso1, ENSMUSG00000103513, ENSMUSG00000103206, Il12a, Gm8604, Gm16000, Glt28d2, Gm37240, ENSMUSG00000106508, Lrba, ENSMUSG00000065236, Ash1l, Gm15417, Chtop, ENSMUSG00000089696,
Gm128, ENSMUSG00000093507, ENSMUSG00000064796, Terc, Gm43534, Reg4, Trim45, Ptgfrn, Gm42941, Casq2, Vangl1, Syt6, Kcna2, Rbm15, Gm37859, Gm43587, Plppr4, ENSMUSG00000057359, Mir760, ENSMUSG00000105057, Snora24, Ndst3, Gm27195, Gm43036, ENSMUSG00000105427,
Lmo4, Znhit6, Nexn, Cfap418, ENSMUSG00000106355, Rad54b, Cibar1, Tmem64, Map3k7, Pm20d2, Il11ra1, Pigo, 5730488B01Rik, Zbtb5, ENSMUSG00000083541, Gm22150, Ptgr1, Gm11250, Frem1, Tusc1, Gm12851, Fyb2, Foxe3, Cyp4a29-ps1, ENSMUSG00000082063,
Gm12864, Gm8439, Bmp8a, 1700021L23Rik, Zc3h12a, Gm15906, 1700003M07Rik, Fabp3, ENSMUSG00000073752, Gm12962, Gm12999, Mir7227, Gm29942, Slc30a2, Zfp46, Rap1gap, Ece1, ENSMUSG00000093071, Arhgef19, Ddi2, Prdm2, Gm13135, Gm15951, Plod1, Gm23303,
Pik3cd, Tmem201, Gm13065, Gm16079, Gm23405, ENSMUSG00000090057, Mmel1, ENSMUSG00000087437, Mib2, Atad3a, Atad3aos, Mrpl20, Cdk6, Steap1, Rpl31-ps5, Gsap, Fam185a, Ccdc146, ENSMUSG00000086769, Smarcd3, 1700022A21Rik, ENSMUSG00000089475, Mnx1, Eif2b4, Snx17,
Gm10463, Plb1, Gm43851, Fam53a, ENSMUSG00000097271, Gm43458, Cc2d2a, Prom1, ENSMUSG00000072962, Lgi2, Cbfa2t2-ps1, Gm15819, Rell1, Commd8, Dcun1d4, Spata18, C78283, Pdgfra, Grsf1, ENSMUSG00000106586, Arhgap24, 1700028K03Rik, Pde6b, Fbrsl1, Gm42596,
Pus1, ENSMUSG00000104538, ENSMUSG00000099010, Gm17122, Git2, Hnf1a, Unc119b, Pop5, 4930401G09Rik, ENSMUSG00000096243, 4930413E15Rik, Vps29, Rad9b, Anapc7, Ddx55, Gm43777, Gm32585, Prkrip1, Cops6, Foxl3, Elfn1, Papolb, Zfp316, BC030343, Nptx2,
Gsx1, Wdr95, Gng11, ENSMUSG00000087846, Mkln1, Mkln1os, Plxna4os1, Akr1b1, Agk, Evx1, 9130019P16Rik, Scrn1, Herc6, Herc3, Fam13a, Gm44058, ENSMUSG00000107799, Foxi3, Gm44475, 1700003E16Rik, Wdr54, Dctn1, Dguok, C87436, Gkn1,
Efcc1, Gm44210, Ccdc174, Gm44712, Gm44442, Prrt3, Syn2, ENSMUSG00000097486, Gm18325, Tsen2, Zfp422, Gm44154, Tmem72, Adipor2, Hdhd5, Necap1, Clec4a2, Gm43971, 4930557K07Rik, Nop2, Cracr2a, Itfg2, Etv6, 4933406J09Rik, Plbd1,
Gm44069, ENSMUSG00000100707, Rassf8, ENSMUSG00000085658, ENSMUSG00000107620, Ube2s, Gm45148, Mzf1, Phf20-ps, Selenow, Calm3, Ccdc8, ENSMUSG00000109355, Mark4, Trappc6a, Zfp296, Clptm1, Apoe, Gm45114, Rpl7a-ps8, Zfp428, Cd177, Atp1a3, Erf, ENSMUSG00000108503,
Zfp84, Cox6b1, Gm12760, Chst8, Slc7a9, Shank1, Bax, Gas2, Gm44765, Ttc23, ENSMUSG00000109021, AU020206, Mfge8, Iqgap1, Zfp592, Gm44967, Homer2, Gm10610, Rab38, ENSMUSG00000109149, Mrpl48, Rhog, Usp17lc, Gm45885, Cckbr,
Mrpl17, Lmo1, BC051019, B430319F04Rik, Gm45355, ENSMUSG00000030664, Snord14a, Rps13, E130201H02Rik, Bola2, Slx1b, Coro1a, Zfp629, Pycard, Itgax, Gm15582, Gm18258, Utf1, Ano9, Lrrc56, Sct, Ascl2, ENSMUSG00000108977, Arhgef18, Saxo5,
Mcoln1, Elavl1, Ccl25, Sox1, Gm33326, Mir7065, Slc9d1, Dcun1d2, ENSMUSG00000107742, Xkr5, Gm45165, Lsm1, Bag4, Frg1, Acsl1, Cdkn2aip, Gm45554, Gm22018, Slc25a42, Pgls, Zfp961, Cib3, Eps15l1, Gm45779, Gm45705,
Gm45872, Nfix, ENSMUSG00000098534, Gm5118, Tox3, ENSMUSG00000110216, Katnb1, 4930513N10Rik, Edc4, Gm45752, Gm27956, Ap1g1, Gm45712, ENSMUSG00000085688, Mir7078, Atp2c2, Rhou, Gm45866, Abcb10, Coa6, Arhgap42, ENSMUSG00000110734, Gm23455, Gm22579, S1pr2,
Fdx2, Gm49373, Gm16071, ENSMUSG00000111166, ENSMUSG00000086984, Robo3, Gm48127, Gm26306, Cxcr5, Gm30671, Il10ra, Fxyd6, Gm47213, Dlat, 1600029O15Rik, B930092H01Rik, Gm34424, Gm47350, Pclaf, Aph1c, Cgas, Snx14, ENSMUSG00000098939, ENSMUSG00000102458, Prr23a3,
Slc35g2, Dnajc13, Sema3f, ENSMUSG00000095798, Cdc25a, Pth1r, Trim71, Cnot10, Gpd1l, Rps27rt, Osbpl10, ENSMUSG00000111398, Gm48007, 4933432G23Rik, Plcd1, Scn5a, Wdr48, Gm2449, Mir7090, Zkscan7, AA414768, Maob, ENSMUSG00000083399, Adgrg4, Cetn2,
Nsdhl, Slc6a8, Msn, Hdx, Armcx2, Pfkfb1, Gm15161, Ctps2, Snhg6, Tcf24, Slco5a1, Ube2w, Gm38342, Gm19430, Cnnm3, ENSMUSG00000086064, Slc67a2, Bivm, Cavin2, Nab1, Btf3-ps17, Cyp20a1, Gm29113, Teshl, Mir1928,
Cryba2, Gm15179, Gmppa, ENSMUSG00000099552, ENSMUSG00000099544, ENSMUSG00000096085, Serpinb5, Tsn, Gm28867, Cdk18, Gm29629, Klhdc8a, Snrpe, Mir6903, Cyb5r1, Ipo9, Gm37101, Kcnt2, Glrx2, Gm29188, BC034090, Zbtb37, Gas5, Gm37634, F5,
Gm16548, Gm37073, Cd247, Rxrg, Klhdc9, Gm9765, Vangl2, Gm37145, Gm7804, Opn3, Chml, Acbd3, H3f3a, Gm37542, 4930488B22Rik, Gm23153, ENSMUSG00000106474, Tatdn3, Nsl1, Batf3, Ppp2r5a, Gm2272, 1700034H15Rik, Slc30a1, Zbtb2,
Ginm1, Aig1, Map7, Myb, Gm2467, Gm5420, Taar7f, Moxd1, ENSMUSG00000112803, Gm47696, Gm48159, Slc60a2b, ENSMUSG00000097890, Slc60a2a, Mettl24, Fig4, Ak9, Fam184a, Smpdl3a, ENSMUSG00000093573, Gm47595, Supv3l1, 4930507D05Rik, Srgn, Pbld1,
Sirt1, Ctnna3, Ado, 4930545H06Rik, Ipmk, Ftcd, Mknk2, Dot1l, Map2k2, Mir5615-2, Mir5615-1, Fzr1, Smim44, ENSMUSG00000111699, Platr7, Nup37, Parpbp, Ikbip, Gm16155, 5730420D15Rik, Mir3058, Gm20758, ENSMUSG00000112796, ENSMUSG00000096357, Gm15910,
Atp23, Dtx3, F420014N23Rik, Dusp18, Tcn2, ENSMUSG00000083838, Castor1, Nipsnap1, ENSMUSG00000086839, Purb, Snora9, Snhg15, Gm11986, ENSMUSG00000081629, Egfr, Mdh1, Rpl15-ps1, B3gnt2, Pus10, Pex13, ENSMUSG00000083201, Ccdc88a, Sptbn1, ENSMUSG00000085772, Tlx3,
Gm12116, Ccnjl, Lsm11, ENSMUSG00000086981, Flt4, Mgat4b, Rufy1, ENSMUSG00000058073, ENSMUSG00000082271, Lyrm7os, ENSMUSG00000044751, Gm12242, Gm12249, Gm12247, Trim17, Mprip, Dhrs7b, Map2k3, Map2k3os, Mapk7, Adora2b, Cdrt4, Cdrt4os2, Gas7, Tnfsfm13,
2810408A11Rik, Neurl4, Alox12, Gltpd2, Pld2, ENSMUSG00000072768, C1qbp, Slc13a5, ENSMUSG00000086951, Camkk1, Gm44665, Ywhae, ENSMUSG00000024205, Gosr1, Phf12, Slc46a1, Rab11fip4, Rhbdl3, Lig3, Gm11423, Slfn5, Slfn8, Gm11510, 4930556N13Rik, Acsf2,
Xylt2, Gm11542, Ppp1r9b, Dlx4, Dlx4os, Nfe2l1, Scrn2, Mrpl10, Lrrc46, Npepps, Gm11592, Wipf2, Krtap2-20, Gm12348, Dnajc7, Nkiras2, Gm28156, Mir6930, Fam171a2, Tcam1, Ern1, Gm52957, ENSMUSG00000099630, Gna13, Gm11696,
Nat9, Slc38a12, Gm16045, Tmc6, Mafg, Rab40b, Zfp750, Gm9077, Kif3c, Ubxn2a, Vsnl1, ENSMUSG00000113930, Gm6802, Gm21989, ENSMUSG00000116627, ENSMUSG00000088937, Lamb1, Atxn7l1, Coch, ENSMUSG00000112746, Slc25a21, Trappc6b, Mdga2, Klhdc2, Tmx1,
Gm48143, Gm39473, AI463170, Gpx2, Rdh11, Numb, Acot5, Dlst, ENSMUSG00000113555, Cipc, Ptpn21, Eml5, Gm26839, Ttc7b, Lyset, Moap1, Gm45777, Gm56487, Tunar, Gm19554, Gm34081, Gm37899, ENSMUSG00000093218, Mir300, Mir376a,
Mir376b, Mir377, Mir496a, Gm34785, Hsp90aa1, Mir203, Akt1, Crip2, Crip1, Tedc1, ENSMUSG00000094787, Dync2i1, Itgb8, Tasor2, Gm46401, Gm27043, Pom121l2, Prss16, H1f6, Cmah, Dcdc2a, Sox4, Foxf2, 1700018A04Rik, Tubb2a,
Psmg4, Gm8245, Gm47994, Gm47509, ENSMUSG00000085759, Gm58342, ENSMUSG00000078915, Tpmt, Kdm1b, Wnk2, Msx2, Sncb, Hnrnpa0, Gm48432, ENSMUSG00000114623, ENSMUSG00000114787, Mir27b, Mir23b, Zfp712, ENSMUSG00000114516, Clptm1l, Zfp72, Gm48399, Scamp1, Gm48730,
Gfm2, Nsa2, ENSMUSG00000089488, Gm807, Map3k1, Gm47850, Ccno, Mir449c, Cdc20b, Mocs2, Fezf2, Cadps, Nid2, Ndst2, Gm18215, Arhgef3, Nisch, Tnnc1, Gm48914, Bmpr1a, ENSMUSG00000089901, Samd4, ENSMUSG00000115100, Mir378c, Rnase1,
Trav13-1, Traj52, Mmp14, Psmb11, Dhrs2, Emc9, Tgm1, Kpna3, Mir124a-1hg, Gtf2f2, ENSMUSG00000054391, ENSMUSG00000114980, Cln5, Gm48970, Dct, Gm32093, Gm49179, Plcxd3, Gm25550, Gm19883, Gm8472, Dap, Sema5a, Snhg18, 2310043O21Rik,
Lrp12, Emc2, Gm10373, Pkhd1l1, Ebag9, Utp23, Atad2, Gm20740, ENSMUSG00000095939, ENSMUSG00000115377, ENSMUSG00000116289, ENSMUSG00000116256, Ly6e, Ly6c2, ENSMUSG00000116145, Foxred2, Gm7318, Mir6956, Slc16a8, Tmem184b, Cby1, Fam227a, ENSMUSG00000115962, ENSMUSG00000091198, Cyp2d32-ps,
A4galt, Mpped1, Siral2, ENSMUSG00000089680, Sbf1, ENSMUSG00000118456, Gm15381, Ano6, Gm8973, Smarcd1, Gm49474, ENSMUSG00000115983, Hoxc10, Hoxc5, Copz1, Gm49482, ENSMUSG00000115819, Carhsp1, Rpl39l, Gm49455, Prm2, ENSMUSG00000076258, Mir193b, ENSMUSG00000109857, Nde1,
Gm18334, Ccdc74a, Scarf2, Ranbp1, Trmt2a, Gm49588, B3gnt5, Gm10241, Eif2b5, Snord2, Rtp4, ENSMUSG00000052192, Kpna1, ENSMUSG00000086324, Gsk3b, Nr1i2, B4galt4, Rpl24, Gm28037, Trmt10c, Gm49704, Smim34, Rcan1, Vps26c, ENSMUSG00000116929,
ENSMUSG00000116941, Tfb1m, 1700102H20Rik, T2, T, Zfp52, 9330136K24Rik, Zfp40, 9530082P21Rik, Gm25092, ENSMUSG00000095266, Pdpk1, Atp6v0c, ENSMUSG00000080342, Tpsg1, Cerox1, ENSMUSG00000096451, Rhot2, Capn15, 1700022N22Rik, Gm16580, Gm8225, Itpr3os, Ip6k3, Gm49789,
Grm4, ENSMUSG00000066170, Mtch1, Gm50248, Gm50242, Gm38099, Zfp871, ENSMUSG00000091968, Cyp4f13, Adamts10, Tsbp1, ENSMUSG00000082103, Rnf5, Fkbpl, Ly6g6f, H2-Q2, H2-Q5, H2-Q6, H2-Q7, H2-Q10, Mog, Hsp90ab1, Ubr2, ENSMUSG00000084288, Treml1,
Shd, Plin3, Gm49887, Tnfsf14, Gm49853, Pja2, Gm4701, Gm49937, Epb41l3, Galnt14, Gm49883, Spast, Gm31818, Gm31759, Cyp1b1, Gm49967, ENSMUSG00000117361, Svil, Zfp438, Gm7523, Snrpd1, Mir1948, Gm50076, ENSMUSG00000117627, Trappc8,
Rmp24, Fhod3, ENSMUSG00000054745, Gm49966, Proc, Apc, ENSMUSG00000088059, Mir1949, Snhg4, Paip2, ENSMUSG00000100320, Slc35a4, Apbb3, Kctd16, Ppp2r2b, A930012L18Rik, Kcnn2, Fem1c, ENSMUSG00000117411, Gm41724, Gm26959, ENSMUSG00000118153, Cdx1, Gm25834, Gm46637,
Lncbate10, Mir145a, ENSMUSG00000095778, Gm50118, Gm15958, Gnal, ENSMUSG00000117889, ENSMUSG00000064706, Gm8986, Smad7, Skor2, F830208F22Rik, 4930445N18Rik, Ppp1ca, Gm50251, Gm50203, ENSMUSG00000118263, ENSMUSG00000117966, Ap5b1, Cdc42ep2, Cdc42bpg, Mir5046, Gm53015, Gng3, Rab3il1,
Or10v9, Osbp, Rorb, Gm50377, Sgms1, Atad1, Lipn, Ppp1r3c, Frat1, 4933411K16Rik, Scd1, Ndufb8, 1700039E22Rik, Lbx1, Gm29594, Gm24610, Borcs7, Gsto2, Gm50272, Habp2, Afap1l2, Atrnl1, Eno4, Shtn1, Fam171a1,
Gm13184, Bend7, A230108P19Rik, Il1rn, Psd4, Ehmt1, Grin1, C8g, Fbxw5, Traf2, Qsox2, Cfap77, Ntng2, Trub2, Odf2, Mir3089, Usp20, Lamc3, Slc2a8, Nr6a1, Orc4, Mbd5, Rif1, Nr4a2, Tanc1,
Gm13592, Csrnp3, Klhl23, Dync1i2, Gm13663, ENSMUSG00000085439, Cdca7, Hoxd10, Gm14426, Cnot12, Agbl2, Acp2, ENSMUSG00000086206, Chrm4, ENSMUSG00000080860, Cd82, Gm10804, Rag2, Prr5l, Ldlrad3, Gm13870, Depdc7, ENSMUSG00000105450, Gm22813, Slc12a6,
Arhgap11a, Bmf, Gchfr, Dnajc17, Zfyve19, Sptbn5, Vps39, Hypk, Golm2, Gm14019, Ctdspl2, ENSMUSG00000081219, Ciao1, Tmem127, Stard7, ENSMUSG00000103957, Gm14009, Ttl, ENSMUSG00000087151, ENSMUSG00000085485, Mrps26, 4930473A02Rik, Lzts3, Spef1, Rnf24,
Jag1, Kat14, Pet117, Pax1, Cstdc1, Syndig1, ENSMUSG00000074737, Fam110a, Id1, Pofut1, Plagl2, Bpifb1, ENSMUSG00000098750, Rbl1, Ctnnbl1, Mir3474, Gtsf1l, Wfdc11, ENSMUSG00000083436, Spata2, AY702102, Zfp217, Fam209, Ankrd60, Ppp4r1l-ps,
Gnasas1, ENSMUSG00000098342, ENSMUSG00000098535, Taf4, 4921531C22Rik, Gm17180, Hrh3, Rtel1, ENSMUSG00000083397, Mir124a-2, Gyg1, Lrrc34, Lrriq4, Skil, Gm26404, Fat4, ENSMUSG00000086181, Gm9831, Tsc22d2, Selenot, Tiparp, Rsrc1, Mir7010, Tmem154, Naxe,
1700113A16Rik, Paqr6, Lmna, Dap3, Rusc1, Mir92b, Adar, Dennd4b, Sv2a, ENSMUSG00000095260, Ankrd35, Gdap2, Wdr3, ENSMUSG00000106227, Chia1, Kcnc4, Gm43099, Mybphl, Psrc1, Gm12522, Col11a1, F3, Gm43823, Gm43568, C230031I18Rik,
Gm42629, Casp6, Gm40155, 4930425O10Rik, ENSMUSG00000090163, Penk, ENSMUSG00000085996, Gm11837, Gm11899, ENSMUSG00000083565, Sit1, Clta, ENSMUSG00000084274, Gm12410, Ncbp1, Tstd2, Hemgn, Gabbr2, ENSMUSG00000083985, ENSMUSG00000087077, Actl7b, Frrs1l, Gm12530, 1700042G15Rik, Hsdl2,
Hacd4, Gm13282, Klhl9, Gm26566, Hook1, 9530080O11Rik, Gm12684, 0610043K17Rik, Dhcr24, Mroh7, Acot11, Gpx7, Zfyve9, Ttc39a, Ttc39aos1, Faf1, Cyp4b1, ENSMUSG00000096280, Gm12828, 9530034E10Rik, Kdm4a, Ybx1, Gm37817, Gm12955, Scmh1,
Hpcal4, Meaf6, Gm12932, Ago1, Ago4, Mecr, ENSMUSG00000102602, Ppp1r8, ENSMUSG00000086850, Clic4, Cnr2, Gale, Lypla2, Id3, Alpl, ENSMUSG00000087943, ENSMUSG00000092909, 4933427I22Rik, Crocc, Slc25a34, Plekhm2, Casp9, Gm22039, ENSMUSG00000088395, Masp2,
Gm13067, Slc2a5, ENSMUSG00000087094, Errfi1, Klhl21, Acot7, Tprg1l, Faap20, Fndc10, Gatad1, Dbf4, Slc25a40, Gm42685, Agap3, ENSMUSG00000092344, Paxip1, Gm26608, Lmbr1, ENSMUSG00000097561, Ube3c, 3110082J24Rik, Zfp513, AI839979, Rbks, Babam2,
Gm43693, Nicol1, Msantd1, Rgs12, Dok7, Acox3, Ablim2, Psapl1, Gm25767, Mrfap1, Tmem128, Kcnip4, Pcdh7, 4932441J04Rik, Gm42645, ENSMUSG00000106706, Gm42737, Gm10135, Chic2, Gm42800, Nmu, Mob1b, Btc, Scarb2, 2010109A12Rik,
Ccni, ENSMUSG00000094471, ENSMUSG00000090146, Sec31a, Mapk10, Klhl8, Zfp951, Gbp11, Gm26872, Gm43421, Tgfbr3, A430073D23Rik, Gtpbp6, Gm15792, Miat, Sgsm1, ENSMUSG00000085713, Triap1, Gatc, Hspb8, Pebp1, Rfc5, ENSMUSG00000086075, Nos1, Gm5563,
Oas1c, Oas1b, Gm43571, Atp2a2, P2rx7, Gm10064, Gm38102, Gm43091, Gm42533, Ssc4d, Gm5050, Epo, Zfp157, Cox19, Kif19b, Radil, Gm7291, Rac1, ENSMUSG00000075569, B3glct, N4bp2l2, Gm42642, Gm26814, Sdhaf3, Gm26774,
Wnt2, Atp6v1f, Ahcyl2, Mest, Akr1b8, Akr1b7, Slc37a3, Braf, Gstk1, Tcaf1, ENSMUSG00000094557, Osbpl3, Cbx3, Snx10, Hibadh, Gm24355, Gm43967, ENSMUSG00000105499, ENSMUSG00000108496, Gm44770, Atoh8, Rtkn, Slc4a5, Vax2os, ENSMUSG00000098591,
ENSMUSG00000099263, Dysf, ENSMUSG00000081669, Rpn1, Abtb1, Gm15612, Plxna1, Uroc1, Hdac11, Gm45217, ENSMUSG00000108574, Trh, Gm44024, Prickle2, Lrig1, Suclg2, 1700049E22Rik, Shq1, Arl8b, Mtmr14, Timp4, Cacna1c, Bid, Gm44260, Gm44227,
Gm43126, ENSMUSG00000107694, Gm6728, ENSMUSG00000107839, ENSMUSG00000088867, Kras, Gm15706, Gm10203, Etfbkmt, Gm6727, Gm24537, Sbk2, Zfp28, Or10am5, Usp29, Zfp418, Gm45525, Gm38947, Pnma8c, ENSMUSG00000089636, Cblc, Igsf23, Ccdc97, Cyp2b10, Lrfn1,
Gm10648, Zfp14, Nphs1, Fxyd1, Garre1, Cebpg, ENSMUSG00000108333, Cep89, Faap24, Gm18254, Zfp976, Siglecg, ENSMUSG00000093639, Gm38999, Klk1b7-ps, Gm15517, Mir7053, Atf5, ENSMUSG00000074141, Gm26482, Snrpa1, Mir9-3hg, Cib1, Gdpgp1, Pde8a,
BC048679, E230029C05Rik, Gm45178, Pcf11, ENSMUSG00000089259, Acer3, Gm45187, Mogat2, Plekhb1, Fam168a, Trim6, Trim12c, Rrp8, Ilk, Or6i1-ps1, Or5p78, Scube2, Far1os, Tmc5, Vps35l, Gga2, Arhgap17, Gm30717, Sbk1, Doc2a,
Tmem219, Zfp764l1, Zfp764, Bcl7c, Mir762, Stx1b, ENSMUSG00000088566, Gm45278, Syce1, Scgb1c1, C330022C24Rik, Sigirr, Phrf1, Lsp1, Gm38065, Slc67a1, Fadd, Gm45117, Gm2734, Gm18393, Spaca7b, Tfdp1, 6820431F20Rik, Mir8108, ENSMUSG00000109674,
Mak16, ENSMUSG00000109750, ENSMUSG00000110015, Slc7a2, Fam149a, Sorbs2, Gm45512, Gm39168, Hpgd, Gm45650, Npy1r, ENSMUSG00000111594, Gatad2a, Hapln4, Ncan, ENSMUSG00000087408, Lsm4, Ankle1, Mir28b, ENSMUSG00000087750, ENSMUSG00000109768, Ddx39a, Samd1, 1700067K01Rik, ENSMUSG00000086067,
Mast1, Fbxw9, A230103J11Rik, ENSMUSG00000090778, ENSMUSG00000110274, ENSMUSG00000110534, Slc38a7, Gm45877, ENSMUSG00000099465, Psmb10, Dpep2, Smpd3, Wwp2, ENSMUSG00000110613, Aars1, Mthfsd, Zfp469, Gm45894, Spata2l, Fanca, Trim67, Egln1, Tsnax, Slc35f3, Gm10717,
Maml2, Cep57, Fam76b, Bkgd, Olfm2, ENSMUSG00000087728, Gm50491, Icam4, Gm26592, Rgl3, Pigyl, Gm47772, St14, Gm48717, Gm21915, Hyou1, ENSMUSG00000111088, Scn2b, Gm48135, 4931429L15Rik, ENSMUSG00000110767, Htr3a, ENSMUSG00000105991, Ankk1, Sik2,
Exph5, Elmod1, Fbxo22, Gm47235, Scamp5, Rpp25, Mpi, Gm20275, Clpx, Slc51b, Ppib, Snx22, Gm5745, Mapk6, 4933433G15Rik, Gm47790, Gm47818, Gm23609, ENSMUSG00000111335, Fbxo9, Cilk1, Dppa5a, Gm38230, Gm37374, Minar1,
Zbtb38, Clstn2, Gm18914, Mras, Gm29143, Acad11, Acp3, ENSMUSG00000100346, Mir135a-1, Rrp9, Cdhr4, Col7a1, Kif9, Klhl18, Myl3, Cripto, Epm2aip1, Arpp21, Glb1, Tmppe, Acaa1a, Xylb, Gm47068, Gask1a, Gm47122,
Praf2, Slc9a7, Uxt, A230072C01Rik, Mcts1, ENSMUSG00000104879, Rap2c, Zfp449, Mcf2, Prrg3, Bcap31, Abcd1, ENSMUSG00000081375, Gm14826, Snx12, Nlgn3, Nono, Cited1, Tceal5, Apex2, Mrpl15, Snord87, ENSMUSG00000104025, A830018L16Rik, Gm37162,
Ncoa2, Gm28095, Efhc1, Fam135a, Gm37580, Gm9443, Gm26788, ENSMUSG00000102202, Lman2l, Zap70, Txndc9, Chst10, Gm37821, Creg2, ENSMUSG00000100269, Fhl2, Poglut2, Inpp1, 1700126A01Rik, ENSMUSG00000101129, Cflar, Casp8, ENSMUSG00000099752, Gm19125, Nop58,
Gm20342, ENSMUSG00000098850, Fastkd2, Mdh1b, Mettl21a, Gm28982, Idh1, Gm27934, Acadl, Gm16076, Spag16, ENSMUSG00000094655, Xrcc5, 6030407O03Rik, Gm37931, Tuba4a, Dock10, Irs1, Gm16028, Gpr55, Htr2b, Nmur1, Efhd1os, ENSMUSG00000103996, Gm37521,
Ift54, Gm29100, Gm17415, Bok, Atg4b, ENSMUSG00000097608, Tnfrsf11a, Serpinb8, Clasp1, Tfcp2l1, Gm29454, Ralb, ENSMUSG00000101102, Ppp1r15b, Gm26616, Gm28040, Golt1a, Kiss1, Ptpn7, ENSMUSG00000087721, Rnpep, Lmod1, ENSMUSG00000054412, Mroh3, Gpr25,
Gm26781, Gm37534, Tpr, Odr4, 2810414N06Rik, Nmnat2, ENSMUSG00000102404, Rgs16, Tor3a, Tnr, Gm26224, Dnm3os, Fmo1, Scyl3, Gm7626, Aldh9a1, Gm18900, ENSMUSG00000104351, Gm15423, Gm37858, ENSMUSG00000101746, Desi2, Aida, Brox, ENSMUSG00000103669,
Gm37422, Smyd2, ENSMUSG00000097845, Rcor3, Gm10516, Gm37055, ENSMUSG00000089683, Ulbp3, ENSMUSG00000110983, ENSMUSG00000053980, Samd5, Rab32, 4930567K20Rik, Gm48722, ENSMUSG00000019865, Vta1, Ect2l, Ccdc28a, Gm18942, Tnfaip3, Map3k5, Rps2-ps3, Hbs1l, Gm48386, Gm29323,
ENSMUSG00000097107, ENSMUSG00000097086, Gm10825, Slc2a12, Stx7, Epb41l2, Cenpw, Hey2, Hddc2, Nkain2, Cdk19, ENSMUSG00000038491, ENSMUSG00000111171, Cd24a, Gm47927, Gm9034, Prdm1, Popdc3, Gm15934, Msl3l2, Ranbp2, P4ha1, ENSMUSG00000112592, Gm16143, Tfam,
Adora2a, Snrpd3, Gucd1, Gm10787, Pofut2, Gm10941, Krtap12-1, Trappc10, ENSMUSG00000112623, Rnf126, Palm, Gm48495, Abca7, Diras1, Gm16099, Dapk3, ENSMUSG00000053603, Hmg20b, 1500009L16Rik, Gm47253, Gm15990, Hsp90b1, Ttc41, ENSMUSG00000092686, Spic,
Scyl2, 1500026H17Rik, Nedd1, Gm15963, Cep83, Cep83os, Poc1b, Galnt4, Gm48768, Gm18409, ENSMUSG00000096586, Gm48380, Ppp1r12a, Syt1, ENSMUSG00000112246, Phlda1, ENSMUSG00000112706, Tph2, Kcnmb4os1, Gm32365, ENSMUSG00000112470, Saxo6, D930020B18Rik, Mir378d, Arhgef25,
R3hdm2, Gm48815, Stat6, ENSMUSG00000093245, Mir677, Gm29585, Mir6917, ENSMUSG00000118400, Rpsa-ps2, Sarnp, ENSMUSG00000081208, Smtn, Gm11953, Hormad2, Ykt6, ENSMUSG00000077524, ENSMUSG00000084280, Gm24000, Nacad, Gm11978, ENSMUSG00000083075, Gm25058, ENSMUSG00000076337, Wdpcp, Mtif2,
Gm8098, Chac2, Stc2, Gm38061, ENSMUSG00000086243, Mir218-2, Rars1, Wwc1, ENSMUSG00000092889, ENSMUSG00000081078, Irgm1, Btnl9, Or2y12, Mir6919, Gm26542, Zfp354a, Nhp2, N4bp3, D930048N14Rik, Fstl4, Mir7671, Sparc, ENSMUSG00000081107, Cfap144, Atpaf2,
Drg2, Aldh3a2, Gm26964, Ubb, ENSMUSG00000085762, Map2k4, Adprm, Sco1, Ccdc42, Ccdc42os, Pfas, Kdm6b, Mpdu1, Cd68, Ctdnep1, Elp5, ENSMUSG00000105100, Cxcl16, Zmynd15, Spag7, 9230020A06Rik, Mir22, ENSMUSG00000085088, Pigs, Slc13a2os,
Gm23293, Rnf135, Slfn10, Gm48434, Pex12, Ccl5, Dusp14, Appbp2, Appbp2os, Brip1, Brip1os, Ypel2, ENSMUSG00000095969, Mtmr4, Mir142b, Mir142, Gm11504, Ccdc182, Elobl, Gm11534, ENSMUSG00000098425, Calcoco2, Osbpl7, Gm11574, Gm11594,
Pcgf2, Spmap1, Gm11632, Gsdma3, Msl1, Krt20, Krt39, Nt5c3b, Gm27029, Ptges3l, Rpl27, Cfap97d1, Mpp3, Bloodlinc, Rundc3a, ENSMUSG00000086283, Ccdc43, Kif18b, ENSMUSG00000085360, Arf2, Ace3, Gm11658, Rpl38, Cd300ld3, Rab37,
Fdxr, Fads6, Gga3, Mrps7, Tmem94, Itgb4, H3f3b, Fbf1, Acox1, Ten1, Gm11742, Rhbdf2, Snord1b, Snord1a, Srsf2, Septin9, Cep295nl, Gm11766, ENSMUSG00000093075, Pcyt2, ENSMUSG00000053613, Ogfod3, Hexd, Gm31938, Fkbp1b,
4930511A02Rik, Gm48213, Greb1, Gm48037, Gm47385, Gm20472, Rrm2, Gm26211, Gm48897, 4930549C15Rik, Gm47860, Eipr1, Slc26a3, Arl4a, Arl4aos, Gm7456, ENSMUSG00000114047, Gm27014, Mettl28, Srp54a, Ppp2r3c, ENSMUSG00000066491, Pax9, Sec23a, Gemin2,
Gm15571, Sos2, Gm48695, Gm48847, Arid4a, 4930404H11Rik, Gm7985, Jkamp, 4930447C04Rik, ENSMUSG00000118552, ENSMUSG00000077791, 9430078K24Rik, ENSMUSG00000112545, Galnt16, ENSMUSG00000097801, 1700052I22Rik, Gm49654, Rbm25, Acot4, ENSMUSG00000113475, Zfp410, Gm47484, Coq6, Rps6kl1, Pgf,
Gm47820, Esrrb, Ism2, Sptlc2, Slirp, ENSMUSG00000079036, Galc, Gm47439, Gm47346, Gm48063, 1700064M15Rik, Gm25801, Dglucy, ENSMUSG00000097160, Ppp4r3a, Serpina3h, Gm49732, ENSMUSG00000094952, ENSMUSG00000095147, ENSMUSG00000089517, Mir1197, ENSMUSG00000093224, Mir299b, Mir380, Mir299a,
Ppp2r5c, Gm19605, ENSMUSG00000114110, Trmt61a, Btbd6, Ighe, Ighv1-8, ENSMUSG00000106420, Dip2c, Gm47405, ENSMUSG00000113695, Gm47493, Gng4, ENSMUSG00000113493, Gm18131, Epdr1, Gm23779, H3c10, H4c11, H4c6, H3c3, Gm48767, Gm47732, Riok1, Cage1,
ENSMUSG00000114638, Gm35160, Nedd9, ENSMUSG00000114585, Mcur1, Gm47805, Stmnd1, Kif13a, Nhlrc1, Spata31e1, Shc3, ENSMUSG00000089341, Eif4e1b, Cxcl14, Kif27, Gm47942, Gm30709, 1700024I08Rik, Gm49230, Gm4810, Slc71a2, Gm47251, Gm17039, Gm28044, Zfp953,
ENSMUSG00000044081, Zfp65, BC048507, Gm36529, Ndufs6, ENSMUSG00000095943, Erap1, ENSMUSG00000074800, Mir682, Gm48568, Gm8447, Ssbp2, Ckmt2, Tent2, Gm36991, Otp, Gm48133, ENSMUSG00000114425, Gm48070, ENSMUSG00000062461, Map1b, Gm26559, Gm29341, Gm30551, Trappc13,
Trim23, Shld3, Adamts6, Htr1a, Kif2a, Gm15288, ENSMUSG00000114361, Gm48876, Cspg4b, ENSMUSG00000093072, Mrps30, ENSMUSG00000097411, Hmgb3-ps, Ptprg, Cdhr18, Gm26660, Il17rd, Gm48004, Tkt, ENSMUSG00000114553, Capn7, Galnt15, Gm17155, Gm32857, Cdkn3,
Gm48933, Mapk1ip1l, ENSMUSG00000114977, ENSMUSG00000062081, Gm49151, Naa30, Klhl33, ENSMUSG00000115827, Rnase13, Gm49086, Gm49258, Trdd2, Traj28, Traj27, Efs, ENSMUSG00000072492, Ap1g2, Carmil3, Rec8, Gjb6, ENSMUSG00000086486, Mipep, Mipepos, Sacs, Trim13,
Defb30, Ctsb, Hmbox1, Ints9, Pnma2, Ppp2r2a, Gm20667, Nkx3-1, Phyhip, Tpt1, Gm4285, Akap11, Gm48930, Gm41231, Gm9399, Gm4823, Fbxo4, Gm7666, Gm2245, Ttc23l, Gm10389, Gm49119, Gm49233, Rpl30, Ywhaz,
Gm49097, Ext1, Dscc1, Fbxo32, Gm15943, ENSMUSG00000061490, Gm49497, Gm27153, Kcnq3, Gm27242, ENSMUSG00000099958, Ly6g2, Naprt, ENSMUSG00000115332, ENSMUSG00000088128, Hgh1, Scrt1, Tonsl, Rac2, Mfng, Sh3bp1, Gm49510, Gm49471, Tomm22, Gm49520,
Dnal4, Cbx6, Npcd, Mief1, Zc3h7b, Gm19267, Gm4825, Trmu, Gm49548, ENSMUSG00000088357, Dennd6b, Miox, Mapk8ip2, Tmem117, ENSMUSG00000092978, Gm41392, ENSMUSG00000095638, Pced1b, Col2a1, Gm25668, Ddn, ENSMUSG00000097414, Dnajc22, Spats2, Gpd1
